Organism: Homo sapiens
Source: Enrichr library Rare Diseases GeneRIF ARCHS4 Predictions
Set type: genes associated with a disease
Resource: https://www.ncbi.nlm.nih.gov/gene/about-generif

Genes (200):
ACTN3, ADSS1, AGL, AMPD1, ANKRD2, ANKRD23, APOBEC2, APOBEC3G, APOL2, APOL3, ARHGAP25, ARHGDIB, ARPC1B, ART1, ASB10, ASB2, ATP2A1, B2M, BIN1, BST2, BTN3A3, C10orf71, CA3, CACNA1S, CACNG1,
CALML6, CASP4, CASQ1, CCL5, CD274, CD3D, CD3E, CD40, CD48, CD52, CD53, CD8A, CKM, CLCN1, CLEC2D, CMPK2, COQ8A, CORO6, COX6A2, CST7, CXCR3, DDX60, DHRS7C, DHX58, DTX3L,
DUSP13B, DUSP2, DUSP29, EMP3, ENO3, EPSTI1, FBP2, FHL3, FITM1, FYCO1, GBP1, GBP2, GBP4, HCST, HELZ2, HJV, HLA-A, HLA-E, IFI16, IFI35, IFIT1, IFIT2, IFIT3, IL10RA, IL15RA,
IL2RG, IL32, IRF1, IRF9, ISG20, JPH1, JPH2, KCNJ12, KLHL38, KLHL40, KLHL41, KRI1, LAG3, LAP3, LPXN, LRRC14B, LRRC39, LSP1, MB, MX1, MX2, MYADML2, MYBPC1, MYBPC2, MYF6,
MYH1, MYH2, MYL1, MYLK2, MYOT, MYOZ1, MYOZ3, MYPN, NFKB1, NFKB2, NKG7, NT5C1A, OAS1, OAS2, OAS3, OASL, OPTN, OSTF1, P2RY10, PACSIN3, PARP14, PCED1B, PDLIM3, PEBP4, PERM1,
PFN1, PGAM2, PGM1, PIM2, PLPP7, PPDPFL, PPP1CA, PRF1, PRKAG3, PROB1, PSMB9, PSME1, PTPRCAP, PYGM, PYHIN1, RAC2, RAD23A, RASSF5, RIGI, RPL3L, RPL7P3, RSAD2, RUNX3, RYR1, SAMD9,
SCN4A, SGCA, SH3BGR, SHISA4, SLAMF1, SLAMF7, SLN, SMCO1, SMTNL1, SMTNL2, SOCS1, SP110, SQOR, SRL, STAC3, STAT1, SYPL2, TAP1, TCAP, TMEM38A, TMEM52, TMOD4, TNFAIP8, TNFSF9, TNIP1,
TNNC1, TNNC2, TNNI2, TNNT1, TNNT3, TPM3, TRAC, TRAF1, TRAF3IP3, TRAV1-2, TRBC2, TRDN, TRIM21, TRIM25, TRIM54, TRIP10, TXLNB, UBE2L6, UCP3, USP18, VGLL2, WARS1, WI2-1896O14.1, YBX3, YIPF7

Set: Antisynthetase syndrome
